Curated Gene Ontology annotations of one organism
Evidence codes: EXP inferred from experiment; IDA direct assay; IMP mutant phenotype; ISS sequence or structural similarity

Actinobacterium-type cell wall biogenesis (biological process, GO:0071766)
- fadD23 (Long-chain-fatty-acid--AMP ligase FadD23): involved in, ISS
- pks15/1 (Phenolphthiocerol synthesis polyketide synthase type I Pks15/1): involved in, IMP PMID:12138124
- ppsA (Phenolphthiocerol/phthiocerol polyketide synthase subunit A): involved in, IMP PMID:9201977
- ppsD (Phenolphthiocerol/phthiocerol polyketide synthase subunit C): involved in, ISS
- ppsC (Phenolphthiocerol/phthiocerol polyketide synthase subunit C): involved in, IMP PMID:9201977
- fadD26 (Long-chain-fatty-acid--AMP ligase FadD26): involved in, IMP PMID:20553505
- fadD22 (p-hydroxybenzoic acid--AMP ligase FadD22): involved in, IMP PMID:18158259
- ppsB (Phenolphthiocerol/phthiocerol polyketide synthase subunit B): involved in, IMP PMID:9201977
- ppsE (Phenolphthiocerol/phthiocerol polyketide synthase subunit E): involved in, IMP PMID:19197369
- fadD29 (4-hydroxyphenylalkanoate adenylyltransferase): involved in, ISS

L-methionine biosynthetic process (biological process, GO:0071265)
- hom (Homoserine dehydrogenase): involved in, ISS

L-threonine biosynthetic process (biological process, GO:0009088)
- hom: involved in, ISS

L-threonine metabolic process (biological process, GO:0006566)
- ilvA (L-threonine dehydratase biosynthetic IlvA): involved in, ISS

biofilm matrix assembly (biological process, GO:0098785)
- hupB (DNA-binding protein HupB): acts upstream of or within positive effect, IDA PMID:29170282

carbohydrate phosphorylation (biological process, GO:0046835)
- mak (Maltokinase): involved in, IDA PMID:20507595

carotenoid biosynthetic process (biological process, GO:0016117)
- crtB (Phytoene synthase): involved in, ISS

catechol-containing siderophore biosynthetic process (biological process, GO:0019540)
- mbtI (Salicylate synthase): involved in, ISS

cell division (biological process, GO:0051301)
- ftsX (Cell division protein FtsX): involved in, ISS

fatty acid elongation (biological process, GO:0030497)
- mabA (3-oxoacyl-[acyl-carrier-protein] reductase MabA): involved in, ISS

fatty acid omega-oxidation (biological process, GO:0010430)
- cyp124 (Methyl-branched lipid omega-hydroxylase): involved in, ISS

glycolipid biosynthetic process (biological process, GO:0009247)
- pimA (Phosphatidyl-myo-inositol mannosyltransferase): involved in, ISS

lipid biosynthetic process (biological process, GO:0008610)
- pks15/1: involved in, IMP PMID:12138124
- cmaB (Methoxy mycolic acid synthase MmaA3): involved in, IMP PMID:9781881
- fadD26: involved in, IMP PMID:20553505
- fadD22: involved in, IMP PMID:18158259
- ppsE: involved in, IMP PMID:19197369
- fadD29: involved in, ISS

methyl-branched fatty acid metabolic process (biological process, GO:0097089)
- cyp124: involved in, ISS

mycolic acid biosynthetic process (biological process, GO:0071768)
- cmaA (Hydroxymycolate synthase MmaA4): involved in, IMP PMID:9044265
- cmaC (Cyclopropane mycolic acid synthase MmaA2): involved in, IMP PMID:9044265

negative regulation of DNA-templated transcription (biological process, GO:0045892)
- ethR (HTH-type transcriptional regulator EthR): involved in, IMP PMID:10869356

negative regulation of phosphate metabolic process (biological process, GO:0045936)
- phoU1 (Phosphate-specific transport system accessory protein PhoU homolog 1): involved in, ISS
- phoU2 (Phosphate-specific transport system accessory protein PhoU homolog 2): involved in, ISS

negative regulation of phosphate transmembrane transport (biological process, GO:2000186)
- phoU1: involved in, ISS
- phoU2: involved in, ISS

pentose-phosphate shunt, non-oxidative branch (biological process, GO:0009052)
- rpiB (Ribose-5-phosphate isomerase B): involved in, ISS

phenolic phthiocerol biosynthetic process (biological process, GO:0097041)
- ppsA: involved in, IMP PMID:9201977
- ppsD: involved in, ISS
- ppsC: involved in, IMP PMID:9201977
- ppsB: involved in, IMP PMID:9201977

phosphatidylinositol metabolic process (biological process, GO:0046488)
- pimA: involved in, ISS

phthiocerol biosynthetic process (biological process, GO:0097040)
- ppsA: involved in, IMP PMID:9201977
- ppsD: involved in, ISS
- ppsC: involved in, IMP PMID:9201977
- ppsB: involved in, IMP PMID:9201977

salicylic acid biosynthetic process (biological process, GO:0009697)
- mbtI: involved in, ISS

trehalose biosynthetic process (biological process, GO:0005992)
- mak: involved in, IDA PMID:20507595

cell envelope (cellular component, GO:0030313)
- hip1 (Serine protease Hip1): located in, ISS
- PE15 (PE family immunomodulator PE15): located in, ISS

cell outer membrane (cellular component, GO:0009279)
- BQ2027_MB0912 (Sphingomyelinase): located in, ISS

cell surface (cellular component, GO:0009986)
- lprI (Lipoprotein LprI): located in, ISS
- cut2 (Probable carboxylesterase Culp2): located in, ISS
- groEL2 (Chaperonin GroEL 2): located in, ISS
- lppX (Putative phthiocerol dimycocerosate transporter LppX): located in, ISS
- PE15: located in, ISS

cytoplasm (cellular component, GO:0005737)
- pknI (Serine/threonine-protein kinase PknI): located in, ISS
- cyp128 (Beta-dihydromenaquinone-9 omega-hydroxylase): located in, ISS
- phoU1: located in, ISS
- kasA (3-oxoacyl-[acyl-carrier-protein] synthase 1): located in, ISS
- eccA2 (ESX-2 secretion system protein EccA2): located in, ISS
- glnA2 (Glutamine synthetase): located in, ISS
- BQ2027_MB3431C ((2E,6E)-farnesyl diphosphate synthase): located in, ISS
- cgoX (Coproporphyrinogen III oxidase): located in, ISS
- hspX (Alpha-crystallin): located in, EXP PMID:9766227; located in, EXP PMID:8359926
- BQ2027_MB0973C (Intracellular chorismate mutase): located in, ISS
- whiB3 (Redox-responsive transcriptional regulator WhiB3): located in, ISS
- glnA1 (Glutamine synthetase): located in, ISS
- phoU2: located in, ISS
- kasB (3-oxoacyl-[acyl-carrier-protein] synthase 2): located in, ISS
- eccA5 (ESX-5 secretion system protein EccA5): located in, ISS
- dnaN (Beta sliding clamp): located in, ISS
- nadB (L-aspartate oxidase): located in, ISS
- hupB: located in, EXP PMID:29170282

extracellular region (cellular component, GO:0005576)
- esxH (ESAT-6-like protein EsxH): located in, ISS
- esxA (6 kDa early secretory antigenic target): located in, ISS
- cut2: located in, ISS
- mpb83 (Cell surface glycolipoprotein MPB83): located in, EXP PMID:20800577; located in, EXP PMID:12517764
- BQ2027_MB2009 (Cellulose/chitin binding protein BQ2027_MB2009): located in, ISS
- esxM (ESAT-6-like protein EsxM): located in, ISS
- esxL (ESAT-6-like protein EsxL): located in, ISS
- esxI (ESAT-6-like protein EsxI): located in, ISS
- ansA (L-asparaginase): located in, ISS
- BQ2027_MB2256C (Histidinol-phosphate aminotransferase BQ2027_MB2256C): located in, ISS
- esxN (ESAT-6-like protein EsxN): located in, ISS
- esxJ (ESAT-6-like protein EsxJ): located in, ISS
- BQ2027_MB2006C (Carboxylesterase Culp1): located in, ISS
- esxR (ESAT-6-like protein EsxR): located in, ISS
- esxK (ESAT-6-like protein EsxK): located in, ISS
- esxB (ESAT-6-like protein EsxB): located in, ISS
- lppX: located in, ISS
- blaC (Beta-lactamase): located in, ISS
- PE15: located in, ISS
- esxQ (ESAT-6-like protein EsxQ): located in, ISS
- lprG (Lipoarabinomannan carrier protein LprG): located in, ISS

host cell membrane (cellular component, GO:0033644)
- esxA: located in, ISS

periplasmic space (cellular component, GO:0042597)
- dprE2 (Decaprenylphosphoryl-2-keto-beta-D-erythro-pentose reductase): located in, ISS
- blaC: located in, ISS
- oppA (Oligopeptide-binding protein OppA): located in, ISS

plasma membrane (cellular component, GO:0005886)
- irtA (Mycobactin import ATP-binding/permease protein IrtA): located in, ISS
- pknI: located in, ISS
- BQ2027_MB1584 (Putative F420H(2)-dependent quinone reductase Mb1584): located in, ISS
- BQ2027_MB1292C (Putative F420H(2)-dependent quinone reductase Mb1292c): located in, ISS
- arfC (Uncharacterized membrane protein ArfC): located in, ISS
- BQ2027_MB2009: located in, ISS
- BQ2027_MB1436 (Lysoplasmalogenase): located in, ISS
- rodA (Peptidoglycan glycosyltransferase RodA): located in, ISS
- oppB (Oligopeptide transport system permease protein OppB): located in, ISS
- pimA: located in, ISS
- cya (Adenylate cyclase): located in, ISS
- BQ2027_MB1303C (Drug eflux ATP-binding/permease protein BQ2027_MB1303C): located in, ISS
- BQ2027_MB1304C (Drug eflux ATP-binding/permease protein BQ2027_MB1304C): located in, ISS
- ethA (FAD-containing monooxygenase EthA): located in, ISS
- tap (Multidrug efflux pump Tap): located in, ISS
- irtB (Mycobactin import ATP-binding/permease protein IrtB): located in, ISS
- oppD (Oligopeptide transport ATP-binding protein OppD): located in, ISS
- aftA (Galactan 5-O-arabinofuranosyltransferase): located in, ISS
- ctpC (Manganese-exporting P-type ATPase): located in, ISS
- lprG: located in, EXP PMID:9387238
- frdA (Fumarate reductase flavoprotein subunit): located in, ISS
- BQ2027_MB3818 (Arabinogalactan biosynthesis recruiting protein Mb3818): located in, ISS
- hupB: located in, EXP PMID:10609612
- oppC (Oligopeptide transport system permease protein OppC): located in, ISS

polyketide synthase complex (cellular component, GO:0034081)
- pks15/1: part of, IMP PMID:12138124
- ppsA: part of, IMP PMID:9201977
- ppsD: part of, ISS
- ppsC: part of, IMP PMID:9201977
- ppsB: part of, IMP PMID:9201977
- ppsE: part of, IMP PMID:19197369

(2E)-enoyl-CoA hydratase activity (molecular function, GO:0080023)
- htdZ (3-hydroxyacyl-thioester dehydratase Z): enables, ISS

(2E,6E)-farnesyl diphosphate synthase activity (molecular function, GO:0004337)
- BQ2027_MB3431C: enables, ISS

(R)-2-hydroxyglutarate (NAD+) dehydrogenase activity (molecular function, GO:0120568)
- serA (D-3-phosphoglycerate dehydrogenase): enables, ISS

15-cis-phytoene synthase activity (molecular function, GO:0046905)
- crtB: enables, ISS

2-amino-4-hydroxy-6-hydroxymethyldihydropteridine diphosphokinase activity (molecular function, GO:0003848)
- folK (2-amino-4-hydroxy-6-hydroxymethyldihydropteridine pyrophosphokinase): enables, ISS

3'-5' DNA helicase activity (molecular function, GO:0043138)
- recG (ATP-dependent DNA helicase RecG): enables, ISS

3-oxoacyl-[acyl-carrier-protein] reductase (NADPH) activity (molecular function, GO:0004316)
- mabA: enables, ISS

5'-3' DNA helicase activity (molecular function, GO:0043139)
- dinG (ATP-dependent helicase DinG): enables, ISS
- dnaB (Replicative DNA helicase DnaB): enables, ISS

ATP hydrolysis activity (molecular function, GO:0016887)
- recG: enables, ISS
- dinG: enables, ISS
- dnaB: enables, ISS

D-glycero-beta-D-manno-heptose 1,7-bisphosphate 7-phosphatase activity (molecular function, GO:0034200)
- gmhB (D-glycero-alpha-D-manno-heptose-1,7-bisphosphate 7-phosphatase): enables, ISS

GDP-Man:Man(3)GlcNAc(2)-PP-Dol alpha-1,2-mannosyltransferase activity (molecular function, GO:0004377)
- pimA: enables, ISS

L-alanine:2-oxoglutarate transaminase activity (molecular function, GO:0004021)
- aspC (Alanine aminotransferase): enables, ISS

L-aspartate oxidase activity (molecular function, GO:0008734)
- nadB: enables, ISS

L-histidinol-phosphate:2-oxoglutarate transaminase activity (molecular function, GO:0004400)
- BQ2027_MB2256C: enables, ISS

L-lysine:2-oxoglutarate 6-transaminase activity (molecular function, GO:0045484)
- lat (L-lysine-epsilon aminotransferase): enables, ISS

N,N-dimethylaniline monooxygenase activity (molecular function, GO:0004499)
- ethA: enables, IMP PMID:17220416

NAD binding (molecular function, GO:0051287)
- gap (Glyceraldehyde-3-phosphate dehydrogenase): enables, ISS

NAD+ binding (molecular function, GO:0070403)
- hom: enables, ISS

NADP binding (molecular function, GO:0050661)
- mabA: enables, ISS

NADPH binding (molecular function, GO:0070402)
- cyp124: enables, ISS

P-type calcium transporter activity (molecular function, GO:0005388)
- ctpE (Calcium-transporting ATPase CtpE): enables, ISS

P-type manganese transporter activity (molecular function, GO:0140613)
- ctpC: enables, ISS

RNA ligase (GTP) activity (molecular function, GO:0170057)
- rtcB (RNA-splicing ligase RtcB): enables, ISS

S-methyl-5-thioadenosine phosphorylase activity (molecular function, GO:0017061)
- pgeF (Peptidoglycan editing factor PgeF): enables, ISS

acetaldehyde dehydrogenase (acetylating, NAD+) activity (molecular function, GO:0008774)
- hsaG (Propanal dehydrogenase (CoA-propanoylating)): enables, ISS

adenosine deaminase activity (molecular function, GO:0004000)
- pgeF: enables, ISS

adenosine kinase activity (molecular function, GO:0004001)
- adoK (Adenosine kinase): enables, ISS

adenosylhomocysteine nucleosidase activity (molecular function, GO:0008782)
- mtnN (5'-methylthioadenosine/S-adenosylhomocysteine nucleosidase): enables, ISS

adenylate cyclase activity (molecular function, GO:0004016)
- cya: enables, ISS

alkenylglycerophosphocholine hydrolase activity (molecular function, GO:0047408)
- BQ2027_MB1436: enables, ISS

alpha,alpha-trehalose-phosphate synthase (GDP-forming) activity (molecular function, GO:0047260)
- otsA (Trehalose-6-phosphate synthase): enables, ISS

alpha,alpha-trehalose-phosphate synthase (UDP-forming) activity (molecular function, GO:0003825)
- otsA: enables, ISS

androstan-3-alpha,17-beta-diol dehydrogenase (NAD+) activity (molecular function, GO:0047044)
- fabG3 (3-alpha-(or 20-beta)-hydroxysteroid dehydrogenase): enables, ISS

arylamine N-acetyltransferase activity (molecular function, GO:0004060)
- nat (Arylamine N-acetyltransferase): enables, ISS

asparaginase activity (molecular function, GO:0004067)
- ansA: enables, ISS

beta-lactamase activity (molecular function, GO:0008800)
- blaC: enables, ISS

beta-phosphoglucomutase activity (molecular function, GO:0008801)
- BQ2027_MB3433 (Beta-phosphoglucomutase): enables, ISS

biotin carboxylase activity (molecular function, GO:0004075)
- accA1 (Biotin-dependent 3-methylcrotonyl-coenzyme A carboxylase alpha1 subunit): enables, ISS

carbonate dehydratase activity (molecular function, GO:0004089)
- BQ2027_MB1315 (Beta-carbonic anhydrase 1): enables, ISS

cardiolipin synthase (CMP-forming) activity (molecular function, GO:0043337)
- pgsA2 (Putative cardiolipin synthase): enables, ISS

cholest-4-en-3-one 26-monooxygenase activity (molecular function, GO:0036199)
- cyp125 (Steroid C26-monooxygenase): enables, ISS
- cyp124: enables, ISS

cholesterol 26-hydroxylase activity (molecular function, GO:0031073)
- cyp124: enables, ISS

chorismate mutase activity (molecular function, GO:0004106)
- mbtI: enables, ISS
- BQ2027_MB0973C: enables, ISS

coenzyme F420H2:quinone oxidoreductase activity (molecular function, GO:0052755)
- BQ2027_MB1584: enables, ISS
- BQ2027_MB1292C: enables, ISS

diacylglycerol O-acyltransferase activity (molecular function, GO:0004144)
- BQ2027_MB3115 (Putative diacyglycerol O-acyltransferase Mb3115): enables, ISS
- BQ2027_MB3761C (Putative diacyglycerol O-acyltransferase Mb3761c): enables, ISS
- BQ2027_MB0919 (Putative diacyglycerol O-acyltransferase Mb0919): enables, ISS
- BQ2027_MB2306 (Putative diacyglycerol O-acyltransferase Mb2306): enables, ISS
- BQ2027_MB3154C (Putative diacyglycerol O-acyltransferase Mb3154c): enables, ISS

enoyl-[acyl-carrier-protein] reductase (NADH) activity (molecular function, GO:0004318)
- inhA (Enoyl-[acyl-carrier-protein] reductase [NADH]): enables, ISS

exopolyphosphatase activity (molecular function, GO:0004309)
- BQ2027_MB0507 (Exopolyphosphatase 1): enables, ISS

fatty acyl-CoA hydrolase activity (molecular function, GO:0047617)
- tesA (Thioesterase TesA): enables, ISS
- fcoT ((2E)-enoyl-[ACP] glycyltransferase): enables, ISS

ferric iron binding (molecular function, GO:0008199)
- hupB: enables, IDA PMID:21698192

ferroxidase activity (molecular function, GO:0004322)
- hupB: enables, IDA PMID:21698192

flavin adenine dinucleotide binding (molecular function, GO:0050660)
- ethA: enables, ISS

glutamine synthetase activity (molecular function, GO:0004356)
- glnA2: enables, ISS

glyceraldehyde-3-phosphate dehydrogenase (NAD+) (phosphorylating) activity (molecular function, GO:0004365)
- gap: enables, ISS

glycine-tRNA ligase activity (molecular function, GO:0004820)
- glyQS (Glycine--tRNA ligase): enables, ISS

guanine phosphoribosyltransferase activity (molecular function, GO:0052657)
- hpt (Hypoxanthine-guanine phosphoribosyltransferase): enables, ISS

heme binding (molecular function, GO:0020037)
- cyp124: enables, ISS

homoserine dehydrogenase activity (molecular function, GO:0004412)
- hom: enables, ISS

hypoxanthine phosphoribosyltransferase activity (molecular function, GO:0004422)
- hpt: enables, ISS

isochorismate pyruvate lyase activity (molecular function, GO:0043904)
- mbtI: enables, ISS

isochorismate synthase activity (molecular function, GO:0008909)
- mbtI: enables, ISS

isocitrate dehydrogenase (NADP+) activity (molecular function, GO:0004450)
- icd (Isocitrate dehydrogenase [NADP] 1): enables, ISS

isocitrate lyase activity (molecular function, GO:0004451)
- aceA (Isocitrate lyase 2): enables, ISS
- icl (Isocitrate lyase 1): enables, ISS

ligase activity (molecular function, GO:0016874)
- fadD22: enables, IMP PMID:18158259

long-chain fatty acid [acyl-carrier-protein] ligase activity (molecular function, GO:0008922)
- fadD32 (Long-chain-fatty-acid--AMP ligase FadD32): enables, ISS
- mbtM (Medium/long-chain-fatty-acid--[acyl-carrier-protein] ligase MbtM): enables, ISS

long-chain fatty acid-CoA ligase activity (molecular function, GO:0004467)
- fadD19 (Medium/long-chain-fatty-acid--CoA/3-oxocholest-4-en-26-oate--CoA ligase): enables, ISS
- fadD17 (Medium/long-chain-fatty-acid--CoA ligase FadD17): enables, ISS
- fadD15 (Long-chain-fatty-acid--CoA ligase FadD15): enables, ISS

magnesium ion binding (molecular function, GO:0000287)
- gmhB: enables, ISS
- mbtI: enables, ISS

medium-chain fatty acid-CoA ligase activity (molecular function, GO:0031956)
- fadD19: enables, ISS
- fadD17: enables, ISS

methylthioadenosine nucleosidase activity (molecular function, GO:0008930)
- mtnN: enables, ISS

methyltransferase activity (molecular function, GO:0008168)
- cmaA: enables, IMP PMID:9044265
- cmaC: enables, IMP PMID:9044265

molybdate ion binding (molecular function, GO:0030973)
- modA (Molybdate-binding protein ModA): enables, ISS

peptidoglycan glycosyltransferase activity (molecular function, GO:0008955)
- rodA: enables, ISS
- ftsW (Probable peptidoglycan glycosyltransferase FtsW): enables, ISS

phosphatidate cytidylyltransferase activity (molecular function, GO:0004605)
- cdsA (Phosphatidate cytidylyltransferase): enables, ISS

phosphatidylcholine phospholipase C activity (molecular function, GO:0034480)
- plcD (Phospholipase C D): enables, ISS

phosphatidylinositol alpha-mannosyltransferase activity (molecular function, GO:0043750)
- pimA: enables, ISS

phosphoglycerate dehydrogenase activity (molecular function, GO:0004617)
- serA: enables, ISS

protein dimerization activity (molecular function, GO:0046983)
- glyQS: enables, ISS

protein histidine kinase activity (molecular function, GO:0004673)
- senX3 (Sensor-like histidine kinase SenX3): enables, EXP PMID:11101667
- prrB (Sensor-type histidine kinase PrrB): enables, ISS

protein homodimerization activity (molecular function, GO:0042803)
- phoU1: enables, ISS
- phoU2: enables, ISS
- pheA (Prephenate dehydratase): enables, ISS

protein serine kinase activity (molecular function, GO:0106310)
- pknI: enables, ISS

protein tyrosine kinase activity (molecular function, GO:0004713)
- ptkA (Tyrosine-protein kinase PtkA): enables, ISS

protein tyrosine phosphatase activity (molecular function, GO:0004725)
- ptpA (Low molecular weight protein-tyrosine phosphatase A): enables, ISS

quinol-cytochrome-c reductase activity (molecular function, GO:0008121)
- qcrB (Cytochrome bc1 complex cytochrome b subunit): enables, ISS
- qcrC (Cytochrome bc1 complex cytochrome c subunit): enables, ISS

ribose-5-phosphate isomerase activity (molecular function, GO:0004751)
- rpiB: enables, ISS

sphingomyelin phosphodiesterase activity (molecular function, GO:0004767)
- BQ2027_MB0912: enables, ISS

succinate dehydrogenase (quinone) activity (molecular function, GO:0008177)
- frdA: enables, ISS

trans-2-enoyl-CoA reductase (NADH) activity (molecular function, GO:0050343)
- inhA: enables, ISS

zinc ion binding (molecular function, GO:0008270)
- gmhB: enables, ISS

Organism: Mycobacterium tuberculosis variant bovis AF2122/97
